# MP:0004952 increased spleen weight

Organism: Mus musculus
Source: Enrichr library MGI Mammalian Phenotype 2017
Set type: genes associated with a phenotype

Genes (110):
- Dcc (DCC netrin 1 receptor)
- Add2 (adducin 2)
- Agpat2 (1-acylglycerol-3-phosphate O-acyltransferase 2)
- Ahr (aryl-hydrocarbon receptor)
- Aire (autoimmune regulator)
- Alox15 (arachidonate 15-lipoxygenase)
- Ank1 (ankyrin 1, erythroid)
- Apoe (apolipoprotein E)
- Asah1 (N-acylsphingosine amidohydrolase 1)
- Bcl2l11 (BCL2 like 11)
- Bco2 (beta-carotene oxygenase 2)
- Bok (BCL2-related ovarian killer)
- C4a (complement C4A)
- Ccne1 (cyclin E1)
- Cd72 (CD72 antigen)
- Cdkn1a (cyclin dependent kinase inhibitor 1A)
- Coro1a (coronin, actin binding protein 1A)
- Csf1r (colony stimulating factor 1 receptor)
- Ctsg (cathepsin G)
- Cxcr2 (C-X-C motif chemokine receptor 2)
- Cybb (cytochrome b-245, beta polypeptide)
- Dbnl (drebrin-like)
- Dck (deoxycytidine kinase)
- Diaph1 (diaphanous related formin 1)
- Dido1 (death inducer-obliterator 1)
- Dusp6 (dual specificity phosphatase 6)
- E2f2 (E2F transcription factor 2)
- Egln1 (egl-9 family hypoxia-inducible factor 1)
- Egr1 (early growth response 1)
- Epas1 (endothelial PAS domain protein 1)
- Epb42 (erythrocyte membrane protein band 4.2)
- Epgn (epithelial mitogen)
- Epo (erythropoietin)
- Fasl (Fas ligand)
- Fas (Fas cell surface death receptor)
- Fech (ferrochelatase)
- Foxp3 (forkhead box P3)
- Gata1 (GATA binding protein 1)
- Gba1 (glucosylceramidase beta 1)
- Glmp (glycosylated lysosomal membrane protein)
- Cycs (cytochrome c, somatic)
- Gpi1 (glucose-6-phosphate isomerase 1)
- Grk6 (G protein-coupled receptor kinase 6)
- Hbb (hemoglobin beta chain complex)
- Hgsnat (heparan-alpha-glucosaminide N-acetyltransferase)
- Hk1 (hexokinase 1)
- Hsh2d (hematopoietic SH2 domain containing)
- Il10rb (interleukin 10 receptor, beta)
- Inpp5d (inositol polyphosphate-5-phosphatase D)
- Kcnn4 (potassium intermediate/small conductance calcium-activated channel, subfamily N, member 4)
- Kiss1r (KISS1 receptor)
- Klf1 (Kruppel-like transcription factor 1 (erythroid))
- Klf3 (Kruppel-like transcription factor 3 (basic))
- Ldha (lactate dehydrogenase A)
- Lgmn (legumain)
- Lipa (lipase A, lysosomal acid type)
- Lta (lymphotoxin A)
- Mark2 (MAP/microtubule affinity regulating kinase 2)
- Marveld2 (MARVEL (membrane-associating) domain containing 2)
- Mc2r (melanocortin 2 receptor)
- Mfge8 (milk fat globule EGF and factor V/VIII domain containing)
- Mir144 (microRNA 144)
- Mir146 (microRNA 146)
- Mir451a (microRNA 451a)
- Ndfip1 (Nedd4 family interacting protein 1)
- Nfe2l2 (nuclear factor, erythroid derived 2, like 2)
- Nfkb2 (nuclear factor of kappa light polypeptide gene enhancer in B cells 2, p49/p100)
- Nmnat3 (nicotinamide nucleotide adenylyltransferase 3)
- Myc (Myc proto-oncogene, bHLH transcription factor)
- Npm1 (nucleophosmin 1)
- Nr1h4 (nuclear receptor subfamily 1, group H, member 4)
- Oca2 (oculocutaneous albinism II)
- Pappa2 (pappalysin 2)
- Pfkm (phosphofructokinase, muscle)
- Pgm3 (phosphoglucomutase 3)
- Pla2g15 (phospholipase A2, group XV)
- Ppp1r15a (protein phosphatase 1, regulatory subunit 15A)
- Ppt2 (palmitoyl-protein thioesterase 2)
- Prdx1 (peroxiredoxin 1)
- Prdx2 (peroxiredoxin 2)
- Prep (prolyl endopeptidase)
- Prkaa1 (protein kinase, AMP-activated, alpha 1 catalytic subunit)
- Prkab1 (protein kinase, AMP-activated, beta 1 non-catalytic subunit)
- Procr (protein C receptor, endothelial)
- Rasgrp1 (RAS guanyl releasing protein 1)
- Relb (Relb proto-oncogene, NFKB subunit)
- Ryr2 (ryanodine receptor 2, cardiac)
- Sell (selectin, lymphocyte)
- Spic (Spi-C transcription factor (Spi-1/PU.1 related))
- Slc11a2 (solute carrier family 11 (proton-coupled divalent metal ion transporters), member 2)
- Slc20a1 (solute carrier family 20, member 1)
- Slc4a4 (solute carrier family 4 (anion exchanger), member 4)
- Slc7a7 (solute carrier family 7 (cationic amino acid transporter, y+ system), member 7)
- Spi1 (Spi-1 proto-oncogene)
- Spta1 (spectrin alpha, erythrocytic 1)
- Steap3 (STEAP family member 3)
- Tal1 (T cell acute lymphocytic leukemia 1)
- Tbk1 (TANK-binding kinase 1)
- Tlr4 (toll-like receptor 4)
- Tlr8 (toll-like receptor 8)
- Tmprss6 (transmembrane serine protease 6)
- Tnf (tumor necrosis factor)
- Tnfrsf13b (tumor necrosis factor receptor superfamily, member 13b)
- Tnfsf11 (tumor necrosis factor (ligand) superfamily, member 11)
- Tnip1 (TNFAIP3 interacting protein 1)
- Tpi1 (triosephosphate isomerase 1)
- Ulk1 (unc-51 like kinase 1)
- Usp21 (ubiquitin specific peptidase 21)
- Vhl (von Hippel-Lindau tumor suppressor)
- Zfpm1 (zinc finger protein, multitype 1)
